# resistance to chemicals: decreased (bafilomycin A1)

Organism: Saccharomyces cerevisiae S288C
Source: Saccharomyces Genome Database phenotype annotations

Genes whose perturbation gives this phenotype (20):
- AGE2 (GTPase-activating protein AGE2): null, homozygous diploid, systematic mutation set PMID:24360837
- BRE5 (Bre5p): null, homozygous diploid, systematic mutation set PMID:24360837
- BRO1 (Bro1p): null, homozygous diploid, systematic mutation set PMID:24360837
- HOS2 (histone deacetylase HOS2): null, classical genetics PMID:18487345
- INP53 (phosphatidylinositol-3-/phosphoinositide 5-phosphatase INP53): null, homozygous diploid, systematic mutation set PMID:24360837
- IPT1 (inositolphosphotransferase): null, homozygous diploid, systematic mutation set PMID:24360837
- LAF1 (Laf1p): null, homozygous diploid, systematic mutation set PMID:24360837
- LAM1 (Lam1p): null, homozygous diploid, systematic mutation set PMID:24360837
- PTR2 (Ptr2p): null, homozygous diploid, systematic mutation set PMID:24360837
- RAV2 (Rav2p): null, homozygous diploid, systematic mutation set PMID:24360837
- STV1 (H(+)-transporting V0 sector ATPase subunit a): null, homozygous diploid, systematic mutation set PMID:24360837
- SWA2 (auxilin-like protein SWA2): null, homozygous diploid, systematic mutation set PMID:24360837
- UBP3 (mRNA-binding ubiquitin-specific protease UBP3): null, homozygous diploid, systematic mutation set PMID:24360837
- VAM10 (Vam10p): null, homozygous diploid, systematic mutation set PMID:24360837
- VMA4 (H(+)-transporting V1 sector ATPase subunit E): null, heterozygous diploid, systematic mutation set PMID:24360837
- VPS24 (ESCRT-III subunit protein VPS24): null, homozygous diploid, systematic mutation set PMID:24360837
- VPS5 (sorting nexin 1): null, homozygous diploid, systematic mutation set PMID:24360837
- YDR203W: null, homozygous diploid, systematic mutation set PMID:24360837
- YOR1 (ATP-binding cassette transporter YOR1): null, homozygous diploid, systematic mutation set PMID:24360837
- YPR170C: null, homozygous diploid, systematic mutation set PMID:24360837

Parent terms: is a resistance to chemicals: decreased
